medial part of r3B
Mus musculus (genes given as human orthologs), Harmonizome dataset Allen Brain Atlas Adult Mouse Brain Tissue Gene Expression Profiles

Set type: tissue
Association: gene-tissue associations by differential expression of gene across tissues
Measurement: gene expression by in situ hybridization

High expression (418):
NDUFB9, SIPA1L2, SEMA3E, INA, CDH23, SPP1, COX14, CLCA2, OSBPL5, THY1, IRX2, ATP1B1, CCDC124, GFOD1, NAPB, LRP11, SRGAP3, CARMIL2, HSD17B7, BRMS1L, FGFR1, TOR1AIP2, VPS52, PCMTD1, GLCCI1,
MGAT5, RAB30, COX4I1, GLS, CISH, ITGB5, VGF, ACRBP, SUCLG1, ELMO1, HECW1, EFR3A, RGS6, TSSK4, FABP3, SCG3, CRTAC1, TSFM, ABHD6, IRX1, CDK14, LONP1, ARMH4, WDTC1, RNF208,
APBA1, SDCBP, LDLRAP1, FAM163A, ST3GAL1, ZNF384, TLE5, A1BG, ST6GALNAC4, NEU2, IL1RAPL2, RTN2, MRPL45, TAS2R7, EFR3B, PDGFRL, DEPTOR, C10orf88, TTC9, CNTNAP4, GMPS, CCNH, ERMP1, CHRM2, CABP7,
IQCJ, SLC25A3, VPS37A, LYNX1, USP48, TMCC2, NAPG, MNS1, ALLC, SDHA, KLHL42, PDHB, ATP6V1A, AP3S2, B3GAT3, ADAMTS2, COX7B, MRPL43, CACNG1, RNF152, ARHGEF10L, ROPN1L, CAPNS1, PSMD14, PPP4R1,
KLHDC3, COTL1, MCM3, ST3GAL3, AMBN, NR1H4, CYCS, PFKFB2, MAP1LC3B, SERPINB8, FEZ2, SPTLC3, ANXA4, C11orf87, TAGLN3, FSTL1, MARK4, CREBZF, STK39, CDH7, MAPK13, MYOM3, SPMIP9, PNPO, GLP1R,
DIXDC1, SNAP91, MRAP2, ATP6V1B2, COQ7, SUPT16H, SLC36A4, RORC, CSDC2, PLEKHF2, PKNOX1, TMX2, BCAS3, CLTC, LAMA1, CDAN1, FAM124B, POU2AF3, EMC9, DIP2C, COX5A, ANXA5, SPNS2, CS, ABHD12,
ATP5IF1, EEF1D, PGGHG, SOWAHB, PLGRKT, AGAP3, MRPL35, NRIP2, RABEPK, EMD, CAPN1, TOM1L2, TMED4, PHF20, GOT1, PANX2, SYTL4, VSNL1, HMGA1, DNLZ, TLE2, MAPK8IP2, ARL4C, COL27A1, P2RX2,
TMEM127, ALOX5, KIF5A, ILRUN, PAICS, STXBP1, TUBGCP6, GGACT, FNDC10, AIG1, HAPLN4, TNN, DNAJA2, GPRC5B, ALDH16A1, MAP1A, RAF1, TLL1, NAP1L2, LPCAT1, MRPL48, UTRN, SRXN1, PIK3R4, PAK1,
SEMA6D, SLC27A4, TXNL4A, OSBPL6, PAFAH1B1, TCF12, IDH3A, CA13, CHCHD3, CHAF1A, ATP5PB, ABCA7, CRHR1, SLC2A6, BLOC1S4, INTS1, INTS3, FUNDC2, TRAPPC2, KIF26B, MCRIP1, HIF3A, SEC24A, NRSN1, STK11IP,
SNRPD2, C1orf74, ZNF106, ZHX1, GASK1A, NDUFS1, MUS81, PLD1, FH, BBS5, BAP1, PDE6C, IL11RA, EPHB3, ZNF521, DLL1, CDK16, PEX14, QPRT, STK3, CDC42BPG, PCDHB16, RAB29, ZCCHC17, DPP8,
ATP6V0A1, NANOG, FBXO3, CHRNE, GNAT2, DGUOK, NEFL, TMEM50B, WDR74, CCDC127, ABCF2, COQ5, KCNC4, NCAPH2, CLRN3, SEC16B, AGAP1, RNF115, SLC25A5, PFDN4, RAMAC, TRNP1, SNX3, SHCBP1, SOCS5,
RRAGB, EIF2B3, ABRAXAS2, ATP5PF, FIS1, FIBIN, PCBP3, GPR137, CCNE1, ZNF385B, MAPK9, TBXAS1, TSLIG3C, RPGRIP1L, GALNTL5, NDST4, KANK4, PDE8A, VSTM4, ANKRD35, GLRB, CTIF, PHB2, EFNB1, RHOV,
BPIFB1, IFNK, MPP4, ABRA, OASL, MAP3K9, PTCHD1, SNX14, GPHA2, PRSS56, LRSAM1, CCDC8, CPLX1, ALMS1, DGKQ, ETV6, CEP170B, USP39, ATP8A2, MYO1A, FCF1, DNA2, TONSL, DPYSL4, GHRHR,
PPCDC, FAM78B, PGAM1, KLHDC8A, PACSIN2, CDK2AP1, HSPA4, PHACTR3, OGDH, TAS1R1, POP5, MED27, BRSK1, PCNP, SERPINA1, TRIP11, PABPC5, HMCES, PAQR8, GGCT, ZNF217, RPL37, NAB1, ADRA2A, CKB,
SCN1B, RASGRF1, SLC5A1, BEND5, RCHY1, PEX5, ACBD4, TCF19, MCM2, CD72, HGSNAT, EMC6, DDT, PPP2R5B, TMEM184B, OTOR, SEPTIN3, MBNL2, HDAC4, MKKS, DNAJC5G, ADORA1, CA3, ATAD3A, MKRN3,
MAB21L3, PSMG2, AK4, NUP210, CKAP5, A1CF, AGFG2, NDRG3, SCYL1, ZNF764, FASTKD4, INSL6, ESRRG, SPCS1, LMNA, CASP2, SNPH, FHIP2A, EIF4G3, YPEL4, SPTB, CNBD2, BRCA2, MPND, GPATCH8,
EIF2AK1, VAPA, EIF2B4, HOXA4, FGD5, MSTO1, NME5, AIFM3, ZSCAN29, ORAI1, EMILIN2, SF3B2, GRHPR, PDCD6, WDR72, NRIP3, ATMIN, PPP1R3D

Low expression (459):
LYG2, GKN1, KCNK5, RBPMS, SCUBE2, PTER, SRA1, MROH9, PRSS46P, DNAH10, BMP2K, PCGF5, PLPP5, MAP3K14, SIRPA, PGM5, DRP2, CCDC73, HNRNPA2B1, CALB1, DLC1, S100A13, CUX2, GNAI1, DNAAF3,
ASIC2, DNAAF19, SCUBE1, BAG4, PWWP3B, CCDC175, OPN1SW, CNTN5, TAS2R31, STAG3, RCCD1, LTBR, ADAM21, TERF2, MAN1A1, GDA, ADAM12, OAS3, FXN, INPP5D, TNFRSF18, IL1RAP, CAMK1, CNBP, PPP2CB,
RUMY1, B9D1, TMEM8B, PFKFB4, RAB3C, PCDHGA9, GPRASP1, PTPRK, IL7R, ASTN2, VWA5B1, SAXO2, POLR1F, AP1S2, SPZ1, TTC28, ANG, ZNF580, MRAS, APOA1, GAS7, KLRG2, TSNAXIP1, CDH4, DRC5,
CELF5, SAMD14, PRKCG, MPP2, DHRS7B, AJAP1, PFKFB1, RCAN1, TRIM40, RGR, TMEM213, JADE3, ZMYND10, IL9R, RTN4RL2, COL4A1, OR52J3, QTRT2, RMDN3, PCDHA13, GFER, PXDN, CDH19, LEPR, HRH3,
ZDHHC2, TMEM263, RO60, MAP3K10, PCDH20, GALNT13, TMOD4, LYPD6, GRIA2, GNRH1, SPHKAP, GEMIN8, DNAH5, CFAP184, FADS2, ID4, APOH, CRYBG1, ZDHHC17, INF2, ITGBL1, SLITRK1, NR4A3, CHMP6, LIAT1,
TREX2, MAN2A2, GAL3ST2, PPP6R1, SIX6, PCDHGA5, CDC40, CTNNB1, PCDHGA4, FAM228B, AFAP1, TMEM42, HEY2, PCDHGA12, MET, CA7, CACNA1G, ZPBP, BRINP2, DOT1L, DTX3, ANKRD45, LRATD1, ZNF335, VRK1,
MYBPC3, EYA2, NELL1, GRIA1, MMP16, MMD2, CEP57, WNK4, NPM3, PNMA3, FRAT2, CYP8B1, EIF2A, CHD1, CLSTN2, LGALS4, AMDHD1, OR14J1, SRSF7, MRPL38, SLC26A9, PTCHD3, TTPAL, DHTKD1, ZNF365,
HK2, EEF2KMT, CNKSR1, MINDY4, FSTL4, CELF3, SLC2A9, ACAP3, LILRA5, CDIN1, KCNK4, MYCL, ST8SIA2, OXT, CA11, FCGR1A, MAB21L4, ODF1, SLC15A5, GSTK1, ACTN1, LIMD2, ZMAT1, CEP57L1, SHISA7,
GPD2, AKAP7, TBCCD1, ZC3H3, SHROOM4, RIMS3, CALHM6, MYBPC1, KHDRBS2, KCTD13, PAWR, PLAC8L1, SHISAL1, TMEM63C, GSTCD, RAB8B, OR5AR1, ELFN1, KIRREL3, UGT2B7, MNMIP1, EQTN, HERC6, PDE8B, CTNND2,
RGS13, SF3B1, SMO, GNB4, ORAI3, SYT10, NR2F1, GKN2, KIF16B, LAMC1, GABRG2, FOXP4, MSRB3, TEX56P, GPBP1, TNFRSF1A, TRIM45, PPP1R16B, DLG2, LOC101928761, NECAB1, LINGO3, EXOC3L4, UGT1A1, CEP295NL,
IFT57, GAD1, SH3TC2, BEND7, ACOT1, ECRG4, ANKMY1, SEPTIN9, PCDHGB1, CCND2, IER5L, FOXC1, MICAL2, ADGRL3, PLXDC2, SYNGAP1, CNPPD1, TMEM91, THOC1, FYRD1, H2BC17, ELOVL7, APBB1IP, PCDHGB4, PCGF2,
SMAD2, POR, PLCB1, ERO1B, SLC25A14, TMEM215, ATAD5, SESN3, FKBP5, BPIFC, PHC3, SUSD4, TNC, ATL2, AP4S1, FBXL14, TMIE, ASIC1, TAC1, ANKRD26, PSME2, MCUB, NEK6, COX18, TBC1D22B,
TDRD6, PCDH8, ENDOG, SAXO6, ARHGAP33, DZIP1L, TM4SF1, TRIM65, MTR, CSRNP3, SKA1, FBXO47, LGSN, TMOD1, RDM1, THSD7A, TET1, AGER, PPP1R3G, STAC, ATXN3, ECHDC2, MFAP5, STK32C, DEFB116,
SLC46A1, CYP4A11, GFRA2, BMPER, C19orf67, ATXN1, TMEM202, ARHGEF17, ADAMTS13, DNAI1, SLC5A7, WWC2, UBTD1, RBM22, KIRREL1, DUSP9, CRTC1, PIGA, RBM34, CBLN1, DGKH, LPCAT2, TBPL2, TMEM38A, CPNE4,
LARGE1, MYSM1, SELENBP1, GNA12, PLA2G4D, C3orf70, SYT14, GAD2, IL4R, ICAM5, CADPS2, SERP2, MSC, NUP35, NNMT, CGREF1, OR6F1, SPATS2L, LHX2, GSE1, KREMEN2, GPR161, GLOD5, SEZ6L, MAGI2,
MAN2B1, CALML5, COCH, HOXD12, SORCS2, LIN54, ADCY2, INS, GORASP1, TUB, SNX18, VASN, USP30, WSCD2, POLE, TET3, MBD3, ADGRA1, ELMO2, PRAG1, NEO1, MMD, PLEKHH2, LRIG3, H2AC4,
MSN, PCK2, IGFBPL1, NEU3, NINJ1, KCNIP2, SERTAD3, IKZF4, SLC37A1, AQP1, ZMYM6, INSM1, CIDEA, NWD1, PABPN1L, BRINP1, RGL2, UMODL1, GALR3, CPB1, DAB2, IL36B, DNAI3, TMEM212, SYNE4,
ASIC4, PKD2, GNAI2, MTDH, PEA15, NSMCE3, CIB1, FXYD7, CACNG8, RPS16, RAPGEFL1, TEN1, GPR162, PHF3, SPOCK3, PNISR, ZNF729, SLC19A3, TNMD, GADD45G, LSM6, FBXO22, DDOST, GPR63, SIX2,
CENPK, TREM2, BCAR3, OGFRL1, SOX30, FXYD6, STK17B, KLK8, GAP43
